Organism: Homo sapiens
Source: Enrichr library Rummagene kinases
Set type: gene sets mined from supplementary tables of open-access papers
Resource: https://rummagene.com/

Genes (356):
CDK2 AURKA EPHB3 PCARE CALM1 SFN CAMKK2 GRAMD1A PPP1R12C CSNK1G3 RAB27B PRKAB2 RPH3AL AZI2 MAP3K4 PRKD2 CSNK1E DOK2 CALM3 PRKACB VCL CAT NLK ANAPC7 INPPL1
ZHX1 KLHL8 RAC1 TNNI1 RAB27A WEE1 DOK1 GORASP1 STX4 ABCA1 PHKG2 SEC16A ESR1 MAPT CRYBB3 FER PDE4A ACVR1B ATR SIK2 CCNH SYK EPHB1 VIM MLLT1
PSMA3 PRKCZ CCDC85B RPS6KA4 PAK2 BRAF CSNK2A2 ANP32CP AP2A1 YWHAQ DCTPP1 PIP4K2C CDK9 TRIM28 RPS6KA2 GTF2F1 CRYBB2 ACVR1 MARK4 SMURF1 SNAP25 ACTB TMEM94 ANXA1 PAK4
PPARD ALDOA ATAD3C PLA2G4A MAPK15 RAB26 MED28 CSNK1A1 TTC9B BCR MAP3K2 SHC1 SRSF7 PIK3R1 UBC RABGGTB ALPK3 TAOK1 RPS27A GAPVD1 NCK1 BRD3 HSP90AB3P PRKG1 ABL2
PTPRC TRIM63 GPX1 MARK2 LMNB1 ADAM28 MAPK6 CAMK2D XK PDPK1 ARAF PRKCQ ATM FEZ1 GAK CALCOCO1 ACTN4 SACK1A PRDX4 CDK3 CAD RIPK2 MAP2 SLK CLK1
FGFR1 PTPN18 MCRS1 ATAD3B ANP32A INMT TNNT3 CDK12 EPHA5 MAPK9 GRB2 MAPK1 GFPT1 AFF4 PLK1 NCK2 YWHAG IKBKE CAMK2A CDC37 LCK RAB6A PRKAA1 DCK DEAF1
HIPK1 CANX ATF2 GSK3B YES1 PRKAA2 PRPH2 CRYBA2 CDC42BPA LIMK1 NDUFS1 ERBB3 CAMK2G CAMK2B HRNR MYO5A TEC CSNK1D SETSIP MAPK14 PRKCG TPTEP2-CSNK1E TNFRSF14 BTK NUAK1
GOLGA4 MYOC NDUFB9 G3BP1 EIF3J MARK3 GNAS LSM14A FSCN1 LRSAM1 YWHAE DAB2 RAB3B FGR C2CD5 RIN1 MAP3K11 LIMK2 PLK4 MAP4K2 CBL EIF2AK4 GP2 ANXA4 RPS6KA3
KIT TBXA2R TBK1 AHRR SAT1 TTN ITGB2 MAPK10 MAP4K5 AAK1 EPHB4 MAPK3 NEK11 ROCK2 CSK GSK3A FRK C1GALT1C1 PTK6 NFKBIA MAP3K3 SRI TAOK3 PRKCD MN1
RAB1A BTF3 MAP4 EWSR1 TBKBP1 PRDX6 DDR1 CSNK1G1 BMP2K CDK5 PKN3 TESK2 PRKCB NEK9 MELK RARA SRRM2 EPHA2 WDR33 LGALS3 PTK2B RAB6C YWHAB STK11 TMX1
CDK7 ANAPC5 AURKB PLCG1 UBE2E1 HRAS STX1A EPHA7 SH3GL3 RAB3D TYK2 ELP1 RAB8A TRIP10 RAB5A FYN WASL CREB1 AP2M1 MYL2 TFRC CSNK2A1 ZYX IGF1R KEL
MAP2K2 CSNK2A3 POLB PDHA1 MNAT1 ATP5F1C C1GALT1 RAB4A EGFR ABL1 YWHAH EPHB2 ATP5F1A HCK ACVR2B YWHAZ SRC RPS6KA6 DST ULK3 JAK1 TSC2 TNIK NCF2 PRKAB1
SET LYN WAS RBBP6 STK16 NQO2 FES AKT1 CHML PDPK2P PKN1 GDF9 VASP ACOX3 CRK ADK PRKCA TNK2 RAB3GAP1 CASKIN1 UNC13B COQ8A BMPR1A ACVR2A PRPH
HSP90AB1 SSB ERBB4 CSNK1G2 CDK13 ATAD3A PIK3C2A AP2B1 DNM1 MARK1 KIF1C SPEG TNK1 HAP1 SORBS2 COIL ATP5F1B PKMYT1 TGFBR1 SPN CSNK2B RIMS2 ERBB2 NTRK1 PRKDC
ADCK1 INSR RAB6D CDKN1A EIF2AK1 JAK2

Gene set: PMC3280254-pone.0031015.s017.txt--ULK3 ULK3
Study: PMC3280254
